Organism: Homo sapiens
Source: TransmiR v3, ChIP-seq

Level 1: binding at a predicted promoter (177):
hsa-mir-3648-2, hsa-mir-6073, hsa-mir-639, hsa-mir-5087, hsa-mir-1469, hsa-mir-10396b, hsa-mir-564, hsa-mir-1301, hsa-mir-555, hsa-mir-3621, hsa-mir-1976, hsa-mir-30b, hsa-mir-6889, hsa-mir-3143, hsa-mir-4683, hsa-mir-11181, hsa-mir-140, hsa-mir-10396a, hsa-mir-10394, hsa-mir-9-3, hsa-mir-6872, hsa-mir-10525, hsa-mir-3919, hsa-mir-7-3, hsa-mir-4687,
hsa-mir-3173, hsa-mir-670, hsa-mir-4757, hsa-mir-190a, hsa-mir-6724-3, hsa-mir-5094, hsa-mir-6883, hsa-mir-551b, hsa-mir-3913-1, hsa-mir-4472-2, hsa-mir-12119, hsa-mir-6076, hsa-mir-1302-3, hsa-mir-4465, hsa-mir-12136, hsa-mir-10393, hsa-mir-4744, hsa-mir-6780b, hsa-mir-339, hsa-mir-5188, hsa-mir-9-1, hsa-mir-12129, hsa-mir-548z, hsa-mir-3943, hsa-mir-661,
hsa-mir-2682, hsa-mir-5093, hsa-mir-181a-2, hsa-mir-5696, hsa-mir-6784, hsa-mir-4258, hsa-mir-4530, hsa-mir-548ar, hsa-mir-3188, hsa-mir-5586, hsa-mir-378i, hsa-mir-3688-2, hsa-mir-6810, hsa-mir-320b-1, hsa-mir-2355, hsa-mir-101-1, hsa-mir-5582, hsa-mir-1271, hsa-mir-4705, hsa-mir-212, hsa-mir-3914-1, hsa-mir-4515, hsa-mir-629, hsa-mir-4722, hsa-mir-10526,
hsa-mir-8082, hsa-mir-548am, hsa-mir-6077, hsa-mir-582, hsa-mir-3909, hsa-mir-1233-2, hsa-mir-4638, hsa-mir-3184, hsa-mir-3927, hsa-mir-8089, hsa-mir-548v, hsa-mir-568, hsa-mir-5787, hsa-mir-648, hsa-mir-5707, hsa-mir-10392, hsa-mir-9903, hsa-mir-4795, hsa-mir-6724-1, hsa-mir-2681, hsa-mir-6813, hsa-mir-1288, hsa-mir-6717, hsa-mir-4442, hsa-mir-3913-2,
hsa-mir-6859-2, hsa-mir-4635, hsa-mir-1305, hsa-mir-4797, hsa-mir-375, hsa-mir-640, hsa-mir-9899, hsa-mir-548ay, hsa-mir-4505, hsa-mir-8065, hsa-mir-5584, hsa-mir-6777, hsa-mir-6089-1, hsa-mir-10401, hsa-mir-4304, hsa-mir-548o, hsa-mir-4522, hsa-mir-4793, hsa-mir-4999, hsa-mir-1302-7, hsa-mir-6794, hsa-mir-9718, hsa-mir-125b-1, hsa-mir-3678, hsa-mir-1302-10,
hsa-mir-9898, hsa-mir-107, hsa-mir-7110, hsa-mir-4514, hsa-mir-7845, hsa-mir-548e, hsa-mir-33b, hsa-mir-6842, hsa-mir-6716, hsa-mir-3202-1, hsa-mir-4746, hsa-mir-7157, hsa-mir-3190, hsa-mir-3648-1, hsa-mir-4486, hsa-mir-4429, hsa-mir-1284, hsa-mir-5693, hsa-mir-30d, hsa-mir-129-2, hsa-mir-7161, hsa-mir-3151, hsa-mir-6724-4, hsa-mir-181b-2, hsa-mir-5688,
hsa-mir-3671, hsa-mir-760, hsa-mir-6815, hsa-mir-137, hsa-mir-9851, hsa-mir-6754, hsa-mir-1296, hsa-mir-12127, hsa-mir-6132, hsa-mir-548ac, hsa-mir-6871, hsa-mir-4678, hsa-mir-132, hsa-mir-5009, hsa-mir-603, hsa-mir-551a, hsa-mir-6505, hsa-mir-6090, hsa-mir-1243, hsa-mir-197, hsa-mir-4754, hsa-mir-5089, hsa-mir-6727, hsa-mir-6724-2, hsa-mir-3942,
hsa-mir-3605, hsa-mir-4684

Level 2: binding at a promoter supported by high-throughput data (369):
hsa-let-7a-1, hsa-let-7a-2, hsa-let-7c, hsa-let-7d, hsa-let-7e, hsa-let-7f-1, hsa-let-7f-2, hsa-let-7g, hsa-mir-100, hsa-mir-103a-2, hsa-mir-106b, hsa-mir-1178, hsa-mir-1182, hsa-mir-1183, hsa-mir-1185-1, hsa-mir-1185-2, hsa-mir-1193, hsa-mir-1197, hsa-mir-1229, hsa-mir-1244-1, hsa-mir-1248, hsa-mir-1253, hsa-mir-1254-1, hsa-mir-1255a, hsa-mir-1255b-2,
hsa-mir-125a, hsa-mir-125b-2, hsa-mir-127, hsa-mir-1273d, hsa-mir-1276, hsa-mir-1278, hsa-mir-128-1, hsa-mir-1291, hsa-mir-1292, hsa-mir-1304, hsa-mir-1306, hsa-mir-130b, hsa-mir-134, hsa-mir-1343, hsa-mir-136, hsa-mir-148b, hsa-mir-153-2, hsa-mir-1539, hsa-mir-154, hsa-mir-17, hsa-mir-185, hsa-mir-18a, hsa-mir-191, hsa-mir-1914, hsa-mir-1915,
hsa-mir-198, hsa-mir-199a-2, hsa-mir-19a, hsa-mir-19b-1, hsa-mir-20a, hsa-mir-21, hsa-mir-210, hsa-mir-2110, hsa-mir-2116, hsa-mir-214, hsa-mir-218-1, hsa-mir-22, hsa-mir-224, hsa-mir-2276, hsa-mir-23a, hsa-mir-24-2, hsa-mir-2467, hsa-mir-25, hsa-mir-26a-2, hsa-mir-27a, hsa-mir-296, hsa-mir-298, hsa-mir-299, hsa-mir-29b-2, hsa-mir-29c,
hsa-mir-300, hsa-mir-301a, hsa-mir-301b, hsa-mir-3064, hsa-mir-30a, hsa-mir-30c-1, hsa-mir-30c-2, hsa-mir-30e, hsa-mir-3127, hsa-mir-3130-2, hsa-mir-3138, hsa-mir-3140, hsa-mir-3146, hsa-mir-3150a, hsa-mir-3153, hsa-mir-3155a, hsa-mir-3162, hsa-mir-3163, hsa-mir-3175, hsa-mir-3177, hsa-mir-3179-1, hsa-mir-3179-4, hsa-mir-3189, hsa-mir-3193, hsa-mir-3198-2,
hsa-mir-3199-2, hsa-mir-32, hsa-mir-3200, hsa-mir-320a, hsa-mir-320e, hsa-mir-323a, hsa-mir-323b, hsa-mir-324, hsa-mir-329-1, hsa-mir-329-2, hsa-mir-337, hsa-mir-3614, hsa-mir-3615, hsa-mir-3618, hsa-mir-3620, hsa-mir-3652, hsa-mir-3655, hsa-mir-3662, hsa-mir-3680-1, hsa-mir-3680-2, hsa-mir-369, hsa-mir-370, hsa-mir-376a-1, hsa-mir-376a-2, hsa-mir-376b,
hsa-mir-376c, hsa-mir-377, hsa-mir-378d-2, hsa-mir-378g, hsa-mir-379, hsa-mir-380, hsa-mir-381, hsa-mir-382, hsa-mir-3912, hsa-mir-3916, hsa-mir-3917, hsa-mir-3940, hsa-mir-3944, hsa-mir-3973, hsa-mir-409, hsa-mir-410, hsa-mir-411, hsa-mir-412, hsa-mir-423, hsa-mir-425, hsa-mir-4257, hsa-mir-4263, hsa-mir-4306, hsa-mir-4308, hsa-mir-431,
hsa-mir-4312, hsa-mir-4315-1, hsa-mir-432, hsa-mir-433, hsa-mir-4422, hsa-mir-4438, hsa-mir-4440, hsa-mir-4441, hsa-mir-4449, hsa-mir-4452, hsa-mir-4453, hsa-mir-4459, hsa-mir-4467, hsa-mir-4469, hsa-mir-4470, hsa-mir-4479, hsa-mir-4482, hsa-mir-4485, hsa-mir-4499, hsa-mir-4503, hsa-mir-4512, hsa-mir-4517, hsa-mir-452, hsa-mir-4523, hsa-mir-4525,
hsa-mir-454, hsa-mir-4639, hsa-mir-4642, hsa-mir-4644, hsa-mir-4646, hsa-mir-4648, hsa-mir-4651, hsa-mir-4655, hsa-mir-4666a, hsa-mir-4672, hsa-mir-4676, hsa-mir-4680, hsa-mir-4688, hsa-mir-4690, hsa-mir-4698, hsa-mir-4700, hsa-mir-4701, hsa-mir-4709, hsa-mir-4713, hsa-mir-4714, hsa-mir-4720, hsa-mir-4723, hsa-mir-4724, hsa-mir-4728, hsa-mir-4729,
hsa-mir-4745, hsa-mir-4748, hsa-mir-4751, hsa-mir-4755, hsa-mir-4756, hsa-mir-4761, hsa-mir-4774, hsa-mir-4775, hsa-mir-4782, hsa-mir-4796, hsa-mir-4800, hsa-mir-4803, hsa-mir-4804, hsa-mir-485, hsa-mir-487a, hsa-mir-487b, hsa-mir-491, hsa-mir-493, hsa-mir-494, hsa-mir-495, hsa-mir-496, hsa-mir-5000, hsa-mir-5008, hsa-mir-5047, hsa-mir-5088,
hsa-mir-5090, hsa-mir-5091, hsa-mir-5096, hsa-mir-5187, hsa-mir-5192, hsa-mir-5194, hsa-mir-539, hsa-mir-541, hsa-mir-543, hsa-mir-544a, hsa-mir-544b, hsa-mir-548ao, hsa-mir-548b, hsa-mir-548bb, hsa-mir-548d-1, hsa-mir-548j, hsa-mir-548o-2, hsa-mir-550a-1, hsa-mir-554, hsa-mir-558, hsa-mir-566, hsa-mir-567, hsa-mir-5682, hsa-mir-5690, hsa-mir-5692b,
hsa-mir-5697, hsa-mir-5706, hsa-mir-571, hsa-mir-578, hsa-mir-581, hsa-mir-586, hsa-mir-591, hsa-mir-595, hsa-mir-612, hsa-mir-6124, hsa-mir-6125, hsa-mir-614, hsa-mir-616, hsa-mir-619, hsa-mir-621, hsa-mir-623, hsa-mir-627, hsa-mir-628, hsa-mir-630, hsa-mir-632, hsa-mir-636, hsa-mir-637, hsa-mir-638, hsa-mir-644a, hsa-mir-647,
hsa-mir-6509, hsa-mir-6512, hsa-mir-6514, hsa-mir-6515, hsa-mir-6516, hsa-mir-654, hsa-mir-655, hsa-mir-656, hsa-mir-658, hsa-mir-659, hsa-mir-665, hsa-mir-668, hsa-mir-671, hsa-mir-6719, hsa-mir-6721, hsa-mir-6723, hsa-mir-6728, hsa-mir-6729, hsa-mir-6732, hsa-mir-6737, hsa-mir-6746, hsa-mir-6749, hsa-mir-6750, hsa-mir-6751, hsa-mir-6759,
hsa-mir-6762, hsa-mir-6766, hsa-mir-6775, hsa-mir-6779, hsa-mir-6780a, hsa-mir-6787, hsa-mir-6791, hsa-mir-6793, hsa-mir-6797, hsa-mir-6798, hsa-mir-6799, hsa-mir-6802, hsa-mir-6803, hsa-mir-6804, hsa-mir-6805, hsa-mir-6807, hsa-mir-6812, hsa-mir-6816, hsa-mir-6819, hsa-mir-6822, hsa-mir-6826, hsa-mir-6830, hsa-mir-6831, hsa-mir-6832, hsa-mir-6833,
hsa-mir-6836, hsa-mir-6837, hsa-mir-6840, hsa-mir-6843, hsa-mir-6844, hsa-mir-6845, hsa-mir-6848, hsa-mir-6850, hsa-mir-6855, hsa-mir-6857, hsa-mir-6859-3, hsa-mir-6868, hsa-mir-6878, hsa-mir-6881, hsa-mir-7-1, hsa-mir-7107, hsa-mir-7111, hsa-mir-7152, hsa-mir-744, hsa-mir-758, hsa-mir-765, hsa-mir-769, hsa-mir-770, hsa-mir-7705, hsa-mir-7706,
hsa-mir-7855, hsa-mir-7856, hsa-mir-8064, hsa-mir-8066, hsa-mir-8072, hsa-mir-8077, hsa-mir-873, hsa-mir-876, hsa-mir-877, hsa-mir-887, hsa-mir-889, hsa-mir-92a-1, hsa-mir-92b, hsa-mir-93, hsa-mir-933, hsa-mir-937, hsa-mir-98, hsa-mir-99a, hsa-mir-99b

Transcription factor: ARID2 (AT-rich interaction domain 2)
